GO term: endodeoxyribonuclease complex
Species: Sus scrofa
Database: Gene Ontology annotations
Description: A protein complex which is capable of endodeoxyribonuclease activity.
Identifier: GO:1905347
Parent terms: is a endonuclease complex
Child terms with annotated genes: Holliday junction resolvase complex (4)
Aspect: cellular component
Evidence codes: IBA biological aspect of ancestor; IEA electronic annotation

Genes annotated directly (4):
- RAG1 (recombination activating 1): part of, IBA
- EME1 (essential meiotic structure-specific endonuclease 1): part of, IEA
- EME2 (essential meiotic structure-specific endonuclease subunit 2): part of, IEA
- MUS81 (MUS81 structure-specific endonuclease subunit): part of, IEA

Further genes annotated to more specific terms (1):
SLX4
